Organism: Homo sapiens
Source: miEAA, GO Annotations indirect mature

microRNAs (1):
hsa-miR-26b-5p

microRNA set: CXCR5 chemokine receptor binding (GO:0031724)
